Organism: Drosophila melanogaster
Source: Alliance of Genome Resources curated wild-type expression

Genes expressed here (1):
- dsx (doublesex): (adult stage, in situ reporter) PMID:24991959

Structure: haustellum muscle cell
Any muscle cell (FBbt:00005074) that is part of some haustellum muscle (FBbt:00058792).
Identifier: FBbt:00003267
Parent terms: is a proboscis muscle cell; part of haustellum muscle
Child terms with annotated genes: muscle cell of proboscis muscle 6 (1)
